Organism: Candida albicans SC5314
Source: Candida Genome Database phenotype annotations
Aspect: observable

Genes whose perturbation gives this phenotype (1):
- STE18 (Ste18p): null, homozygous diploid, classical genetics PMID:24489040

Phenotype: sterile
The sterile phenotype is the inability to mate with cells of the opposite mating type under conditions that normally promote mating.
Identifier: APO:0000045
Parent terms: is a sexual cycle
